Organism: Homo sapiens
Source: miEAA, NPInter precursor

microRNAs (6):
- hsa-mir-107
- hsa-mir-6838
- hsa-mir-98
- hsa-mir-24-1
- hsa-mir-196a-2
- hsa-mir-30c-1

microRNA set: RP11-473I1.10
